# VEGF-activated neuropilin signaling pathway (GO:0038190)

Organism: Mus musculus
Source: miEAA, GO Annotations indirect mature

microRNAs (21):
- mmu-miR-17-5p
- mmu-miR-29b-3p
- mmu-miR-381-3p
- mmu-miR-20b-5p
- mmu-miR-150-5p
- mmu-miR-106a-5p
- mmu-miR-17-3p
- mmu-miR-340-5p
- mmu-miR-466f-3p
- mmu-miR-499-5p
- mmu-miR-126a-3p
- mmu-miR-20a-5p
- mmu-miR-146a-5p
- mmu-miR-93-5p
- mmu-miR-200a-3p
- mmu-miR-466i-3p
- mmu-miR-539-3p
- mmu-miR-15a-5p
- mmu-miR-362-3p
- mmu-miR-329-3p
- mmu-miR-16-5p
